relaxation of vascular associated smooth muscle
Sus scrofa, Gene Ontology annotations

A negative regulation of smooth muscle contraction resulting in relaxation of vascular smooth muscle. The relaxation is mediated by a decrease in the phosphorylation state of myosin light chain. This can be achieved by removal of calcium from the cytoplasm to the sarcoplasmic reticulum lumen through the action of Ca2+ ATPases leading to a decrease myosin light chain kinase activity, and through calcium-independent pathways leading to a increase in myosin light chain phosphatase activity.

Identifier: GO:0060087
Synonyms: relaxation of vascular smooth muscle; vascular smooth muscle relaxation
Parent terms: is a relaxation of smooth muscle; is a negative regulation of smooth muscle contraction; part of vasodilation
Aspect: biological process
Evidence codes: IEA electronic annotation; IMP mutant phenotype; ISS sequence or structural similarity

Genes annotated directly (5):
- INS (insulin): involved in, IEA
- KCNMA1 (potassium calcium-activated channel subfamily M alpha 1): involved in, IMP PMID:25139746
- RGS2 (regulator of G protein signaling 2): involved in, IEA
- SOD1 (superoxide dismutase 1): involved in, ISS
- TRPV4 (transient receptor potential cation channel subfamily V member 4): involved in, IMP PMID:25139746
